# GGGAGAC

Organism: Mus musculus
Source: miEAA, miRBase Seed family mature

microRNAs (1):
- mmu-miR-6913-5p
